cytoskeleton organization
Danio rerio, ZFIN single-gene phenotypes, by affected structure or process

A process that is carried out at the cellular level which results in the assembly, arrangement of constituent parts, or disassembly of cytoskeletal structures.

Identifier: GO:0007010
Synonyms: cytoskeleton organisation
Parent terms: is a organelle organization
Child terms with annotated genes: microtubule cytoskeleton organization (34); actin cytoskeleton organization (62); cortical cytoskeleton organization (5); establishment or maintenance of cytoskeleton polarity (1)
Aspect: biological process

Genes whose perturbation gives this phenotype (3):
- ezrb (ezrin b): (decreased process quality) WT + MO2-ezrb ZDB-PUB-101222-18
- myo1b (myosin IB): (decreased process quality) WT + MO1-myo1b ZDB-PUB-101222-18
- ppp1r12a (protein phosphatase 1, regulatory subunit 12A): (increased process quality) WT + MO3-ppp1r12a ZDB-PUB-101222-18

Further genes annotated to more specific terms (93):
odad3, rab11fip5a, smyd1b, smyd2a, flii, mid1ip1l, prmt7, sass6, mybl2b, mylk3, ttn.1, tmod4, amotl2a, vangl2, eys, chrnd, npc1, rhoab, diaph2, numa1, rack1, tnnc1a, ninj1, ewsr1a, espl1,
rab11fip5b, spast, dctn2, lmod3, hspg2, smyd1a, tnni2a.4, stk36, bmp2b, dmd, birc5b, obscnb, selenon, hsp90aa1.1, prickle1a, capn1a, ruvbl2, cxcr4a, myh10, hspb7, myh9a, bcl2l10, mef2aa, ambra1b, tubg1,
cfl1, wtip, bcl2l16, pdcd2, tnnt2c, plk1, naca, scrib, rbm24a, ambra1a, mcu, katna1, stil, lamc1, ptenb, dzip1, cox7a1, antxr2a, flncb, cenph, top2a, gjd6, mef2ca, ttn.2, cfy,
smyhc1, actc1a, actn2b, inpp5ka, ruz, unc45b, six1b, cmlc1, dpf3, myo18b, lama2, ift54, cbfb, aurka, ift88, eomesa, orai1b, kifbp
